TMEM121 (Homo sapiens): relations recorded in curated interaction databases

TMEM121 interacts with APP (IntAct) [PMID 32814053]; ARL13B (IntAct/BioGRID) [PMID 32296183]; EHHADH (IntAct/BioGRID) [PMID 32296183]; GJA8 (IntAct/BioGRID) [PMID 32296183]; LMO3 (IntAct/BioGRID) [PMID 32296183]; MUC1 (IntAct/BioGRID) [PMID 32296183]; NCK2 (IntAct/BioGRID) [PMID 32296183]; POLR1C (IntAct/BioGRID) [PMID 32296183]; REEP4 (IntAct/BioGRID) [PMID 32296183]; SLC10A1 (IntAct/BioGRID) [PMID 32296183]; TMED8 (IntAct/BioGRID) [PMID 32296183]; TMEM14B (IntAct/BioGRID) [PMID 32296183]; TMEM31 (BioGRID) [PMID 32296183]; TMX2 (IntAct/BioGRID) [PMID 32296183]; TUBA8 (BioGRID) [PMID 32296183]; ZBTB24 (IntAct/BioGRID) [PMID 32296183].